Organism: Mus musculus
Source: miEAA, GO Annotations indirect mature

microRNAs (65):
- mmu-let-7a-5p
- mmu-let-7b-5p
- mmu-let-7c-5p
- mmu-let-7d-5p
- mmu-let-7e-5p
- mmu-let-7f-5p
- mmu-let-7g-5p
- mmu-let-7i-5p
- mmu-miR-1192
- mmu-miR-1195
- mmu-miR-1197-3p
- mmu-miR-1199-5p
- mmu-miR-126a-5p
- mmu-miR-138-5p
- mmu-miR-139-5p
- mmu-miR-146a-3p
- mmu-miR-146a-5p
- mmu-miR-146b-5p
- mmu-miR-150-5p
- mmu-miR-15a-5p
- mmu-miR-17-5p
- mmu-miR-185-5p
- mmu-miR-1894-5p
- mmu-miR-1912-3p
- mmu-miR-1929-5p
- mmu-miR-1936
- mmu-miR-1943-5p
- mmu-miR-1961
- mmu-miR-196a-5p
- mmu-miR-196b-5p
- mmu-miR-202-3p
- mmu-miR-210-3p
- mmu-miR-223-3p
- mmu-miR-24-3p
- mmu-miR-298-5p
- mmu-miR-3072-3p
- mmu-miR-3089-5p
- mmu-miR-30e-5p
- mmu-miR-324-3p
- mmu-miR-338-3p
- mmu-miR-340-5p
- mmu-miR-344-3p
- mmu-miR-344c-3p
- mmu-miR-344d-3p
- mmu-miR-344e-3p
- mmu-miR-3473a
- mmu-miR-3473c
- mmu-miR-34a-3p
- mmu-miR-34a-5p
- mmu-miR-34c-5p
- mmu-miR-375-3p
- mmu-miR-380-3p
- mmu-miR-410-3p
- mmu-miR-425-5p
- mmu-miR-495-3p
- mmu-miR-5107-5p
- mmu-miR-669a-3-3p
- mmu-miR-669a-3p
- mmu-miR-669o-3p
- mmu-miR-690
- mmu-miR-709
- mmu-miR-741-3p
- mmu-miR-882
- mmu-miR-9-5p
- mmu-miR-98-5p

microRNA set: regulation of stem cell proliferation (GO:0072091)
